Organism: Homo sapiens
Source: Enrichr library Virus-Host PPI P-HIPSTer 2020
Set type: human proteins that interact, or are predicted to interact, with a virus or viral protein
Resource: http://phipster.org/

Genes (32):
- EP300 (EP300 lysine acetyltransferase)
- VCAM1 (vascular cell adhesion molecule 1)
- TRIB3 (tribbles pseudokinase 3)
- LILRB1 (leukocyte immunoglobulin like receptor B1)
- LRRK2 (leucine rich repeat kinase 2)
- CTNNB1 (catenin beta 1)
- TARS1 (threonyl-tRNA synthetase 1)
- VCP (valosin containing protein)
- SIRT1 (sirtuin 1)
- ESR1 (estrogen receptor 1)
- ARHGEF4 (Rho guanine nucleotide exchange factor 4)
- U2AF2 (U2 small nuclear RNA auxiliary factor 2)
- ATM (ATM serine/threonine kinase)
- ITGA4 (integrin subunit alpha 4)
- STAT1 (signal transducer and activator of transcription 1)
- BRDT (bromodomain testis associated)
- HSP90AA1 (heat shock protein 90 alpha family class A member 1)
- CDK2 (cyclin dependent kinase 2)
- BRD4 (bromodomain containing 4)
- SYVN1 (synoviolin 1)
- ELAVL1 (ELAV like RNA binding protein 1)
- SRC (SRC proto-oncogene, non-receptor tyrosine kinase)
- GSK3B (glycogen synthase kinase 3 beta)
- EZR (ezrin)
- CSNK2A1 (casein kinase 2 alpha 1)
- STAT3 (signal transducer and activator of transcription 3)
- MSN (moesin)
- PFAS (phosphoribosylformylglycinamidine synthase)
- GRB2 (growth factor receptor bound protein 2)
- FN1 (fibronectin 1)
- BAG3 (BAG cochaperone 3)
- CD8A (CD8 subunit alpha)

Gene list: Human papillomavirus type 57c E2 (gene: E2)
